# Pontocerebellar hypoplasia type 2 ORPHA:2524

Organism: Homo sapiens
Source: Enrichr library Orphanet Augmented 2021
Set type: genes associated with a disease
Resource: http://www.orphadata.org/

Genes (105):
- ACTL6A (actin like 6A)
- ACTR5 (actin related protein 5)
- ADSL (adenylosuccinate lyase)
- ALG6 (ALG6 alpha-1,3-glucosyltransferase)
- ALKBH2 (alkB homolog 2, alpha-ketoglutarate dependent dioxygenase)
- BORA (BORA aurora kinase A activator)
- BRIX1 (biogenesis of ribosomes BRX1)
- BUB3 (BUB3 mitotic checkpoint protein)
- CENPH (centromere protein H)
- CENPL (centromere protein L)
- CHAC2 (ChaC glutathione specific gamma-glutamylcyclotransferase 2)
- CNOT10 (CCR4-NOT transcription complex subunit 10)
- COIL (coilin)
- CSTF1 (cleavage stimulation factor subunit 1)
- DAP3 (death associated protein 3)
- DBF4 (DBF4-CDC7 kinase regulatory subunit)
- DBR1 (debranching RNA lariats 1)
- DCAF13 (DDB1 and CUL4 associated factor 13)
- DDX55 (DEAD-box helicase 55)
- DPH5 (diphthamide biosynthesis 5)
- DSN1 (DSN1 component of MIS12 kinetochore complex)
- DUS4L (dihydrouridine synthase 4 like)
- DUSP12 (dual specificity phosphatase 12)
- EIF2B1 (eukaryotic translation initiation factor 2B subunit alpha)
- EIF3M (eukaryotic translation initiation factor 3 subunit M)
- EIF4A3 (eukaryotic translation initiation factor 4A3)
- EXOSC2 (exosome component 2)
- EXOSC3 (exosome component 3)
- FASTKD3 (FASTK mitochondrial RNA regulator 3)
- FLAD1 (flavin adenine dinucleotide synthetase 1)
- FSAF1 (40S small subunit processome assembly factor 1)
- GART (phosphoribosylglycinamide formyltransferase, phosphoribosylglycinamide synthetase, phosphoribosylaminoimidazole synthetase)
- HNRNPC (heterogeneous nuclear ribonucleoprotein C)
- HNRNPF (heterogeneous nuclear ribonucleoprotein F)
- KARS1 (lysyl-tRNA synthetase 1)
- KIF22 (kinesin family member 22)
- LBR (lamin B receptor)
- LRR1 (leucine rich repeat protein 1)
- LSM5 (LSM5 homolog, U6 small nuclear RNA and mRNA degradation associated)
- LSM8 (LSM8 homolog, U6 small nuclear RNA associated)
- LYAR (Ly1 antibody reactive)
- METTL17 (methyltransferase like 17)
- METTL18 (methyltransferase 18, RPL3 N3(tau)-histidine)
- METTL23 (methyltransferase 23, arginine)
- MRPS16 (mitochondrial ribosomal protein S16)
- NELFCD (negative elongation factor complex member C/D)
- NIP7 (nucleolar pre-rRNA processing protein NIP7)
- NOL11 (nucleolar protein 11)
- NR2C2AP (nuclear receptor 2C2 associated protein)
- NSMCE4A (NSE4A component of SMC5/6 complex)
- NSUN2 (NOP2/Sun RNA methyltransferase 2)
- NUDT5 (nudix hydrolase 5)
- NUP107 (nucleoporin 107)
- NUP37 (nucleoporin 37)
- NUP85 (nucleoporin 85)
- NUP88 (nucleoporin 88)
- ORC5 (origin recognition complex subunit 5)
- PA2G4 (proliferation-associated 2G4)
- PDCD2 (programmed cell death 2)
- PMPCB (peptidase, mitochondrial processing subunit beta)
- POC5 (POC5 centriolar protein)
- POLE3 (DNA polymerase epsilon 3, accessory subunit)
- POLG2 (DNA polymerase gamma 2, accessory subunit)
- POLR1B (RNA polymerase I subunit B)
- POLR1C (RNA polymerase I and III subunit C)
- POLR1H (RNA polymerase I subunit H)
- POP5 (POP5 ribonuclease P/MRP subunit)
- PPIH (peptidylprolyl isomerase H)
- PRELID3B (PRELI domain containing 3B)
- PRIM1 (DNA primase subunit 1)
- PRPF4 (pre-mRNA splicing tri-snRNP complex factor PRPF4)
- PSMA5 (proteasome 20S subunit alpha 5)
- RACK1 (receptor for activated C kinase 1)
- RAE1 (ribonucleic acid export 1)
- RCC1 (regulator of chromosome condensation 1)
- RFC5 (replication factor C subunit 5)
- RFWD3 (ring finger and WD repeat domain 3)
- RNASEH2A (ribonuclease H2 subunit A)
- RPP38 (ribonuclease P/MRP subunit p38)
- RPS3 (ribosomal protein S3)
- RPUSD2 (RNA pseudouridine synthase domain containing 2)
- SAAL1 (serum amyloid A like 1)
- SEPSECS (Sep (O-phosphoserine) tRNA:Sec (selenocysteine) tRNA synthase)
- SF3A3 (splicing factor 3a subunit 3)
- SNRNP40 (small nuclear ribonucleoprotein U5 subunit 40)
- SNRPA1 (small nuclear ribonucleoprotein polypeptide A')
- SNRPE (small nuclear ribonucleoprotein polypeptide E)
- SRSF3 (serine and arginine rich splicing factor 3)
- SRSF7 (serine and arginine rich splicing factor 7)
- SSBP1 (single stranded DNA binding protein 1)
- TDP1 (tyrosyl-DNA phosphodiesterase 1)
- TFAM (transcription factor A, mitochondrial)
- TIMCC (TIM double twin CX3C motif chaperone)
- TMPO (thymopoietin)
- TOE1 (target of EGR1, exonuclease)
- TSEN15 (tRNA splicing endonuclease subunit 15)
- TSEN2 (tRNA splicing endonuclease subunit 2)
- TSEN34 (tRNA splicing endonuclease subunit 34)
- TSEN54 (tRNA splicing endonuclease subunit 54)
- UMPS (uridine monophosphate synthetase)
- USP39 (ubiquitin specific peptidase 39)
- UTP18 (UTP18 small subunit processome component)
- VRK1 (VRK serine/threonine kinase 1)
- YARS2 (tyrosyl-tRNA synthetase 2)
- YEATS4 (YEATS domain containing 4)
